dilated cardiomyopathy 1HH
Rattus norvegicus, Rat Genome Database disease ontology annotations

A dilated cardiomyopathy that has material basis in mutation in the BAG3 gene on chromosome 10q26.11.

Identifier: DOID:0110448
Synonyms: CMD1HH
Parent terms: is a autosomal dominant disease; is a dilated cardiomyopathy
Evidence codes: ISO sequence orthology; ISS sequence or structural similarity

Genes annotated directly (1):
- Bag3 (BAG cochaperone 3): ISO from OMIM; ISO from ClinVar PMID:16199547; ISS from MouseDO
